Organism: Canis lupus familiaris
Source: Gene Ontology annotations
Aspect: biological process
Evidence codes: ISS sequence or structural similarity

Genes annotated directly (1):
- SOX9 (SRY-box transcription factor 9): involved in, ISS

Further genes annotated to more specific terms (18):
- ADAMTS12 (ADAM metallopeptidase with thrombospondin type 1 motif 12)
- BMP10 (bone morphogenetic protein 10)
- CCN4 (cellular communication network factor 4)
- GDF2 (growth differentiation factor 2)
- GDF5 (growth differentiation factor 5)
- GREM1 (gremlin 1, DAN family BMP antagonist)
- NKX3-2 (NK3 homeobox 2)
- PKDCC (protein kinase domain containing, cytoplasmic)
- PTHLH (parathyroid hormone like hormone)
- RFLNA (refilin A)
- RFLNB (refilin B)
- SIX2 (SIX homeobox 2)
- SMAD7 (SMAD family member 7)
- SNAI2 (snail family transcriptional repressor 2)
- SOX5 (SRY-box transcription factor 5)
- SOX6 (SRY-box transcription factor 6)
- ZBTB16 (zinc finger and BTB domain containing 16)
- ZNF219 (zinc finger protein 219)

GO term: regulation of cartilage development
Any process that modulates the rate, frequency, or extent of cartilage development, the process whose specific outcome is the progression of the cartilage over time, from its formation to the mature structure. Cartilage is a connective tissue dominated by extracellular matrix containing collagen type II and large amounts of proteoglycan, particularly chondroitin sulfate.
Identifier: GO:0061035
Parent terms: is a regulation of multicellular organismal development
Regulates: regulates cartilage development
Child terms with annotated genes: regulation of chondrocyte differentiation (17); positive regulation of cartilage development (10); negative regulation of cartilage development (9)
